PMC7884719-41598 2021 83348 MOESM3 ESM.xlsx-combined portrait-EGR1 1 EGR1
Homo sapiens, Enrichr library Rummagene transcription factors

Study: PMC7884719
Set type: gene sets mined from supplementary tables of open-access papers
Resource: https://rummagene.com/

Genes (986):
ENTPD3, TUG1, MTNR1A, NF2, CCNYL1, ZFAT, CAMK1G, SPAM1, UNC79, RPL14, PKP4, RGS10, FLNB, KBTBD2, MTURN, PVR, NUDCD3, IER3, AHCYL2, MRAP2, LBP, SMYD2, TXNIP, SLC7A8, ANKFY1,
TMEM59L, PPP1R15A, GPR3, GALNT15, COPB1, ZNF585A, RPL7, PAIP2B, SDHC, ATL1, PLAAT3, FLRT1, ZXDC, FTCD, RPL15, DDX51, GPR19, EMCN, ZNF25, YPEL1, HSF2BP, ONECUT2, CD22, FSIP2, ZBTB21,
USP45, UTRN, S100A9, DSTYK, ANGPT1, EIF1AX, ANXA10, KIAA1328, GGNBP2, ADAMTS1, VPS16, GFOD1, HMGN2, ADARB2, RAD51B, MACROD1, SLC6A15, PRR18, CRH, RPL27, RPL9, TRA2B, BCL11A, RNF17, SAT1,
NIPAL4, TSGA10, CDC42EP2, MEGF9, SPRY4, SLC2A3, SPRY3, CCDC85C, TPMT, IKBIP, MSI2, DOCK4, MAN2A1, GAB1, EFNA1, ZNF518B, RGS1, BPHL, HLA-DRB4, LAMA4, PLPBP, SESN3, XPC, THRA, MAPK8,
CCR4, BMP2, RPS16, NAP1L1, CDK18, KIAA1755, GFRA2, AK9, SH3PXD2A, CCNL1, CDKN1A, CMIP, LRCH1, PXDN, CACNG4, ILDR2, TMEM139, YTHDC2, ZKSCAN1, TRIB1, ANKZF1, ERBIN, PEX16, SPP2, S100A13,
NKX6-3, KIF21B, EEF1D, TRIM9, GALNT12, TYSND1, PDZRN4, ARC, HNRNPDL, KCNH8, RTF2, NOL6, PRDM1, NOL12, ASPH, CARNS1, PGAP1, FOS, RHBDD2, COX6C, KHDRBS3, PPWD1, HSPA5, SNRPA1, PTGS2,
CTAGE6, ZFYVE16, EDDM3B, ALDH6A1, RBMS1, NR1D1, EIF1AY, CAVIN1, CDC14C, CPB1, LACC1, ANP32CP, TEX26, CCP110, NPHP4, CCDC77, PDE7B, DHFR, HLA-DRB3, LYPLA1, CBX5, CERCAM, JUNB, ERMN, IRGQ,
SLAIN1, PPP1R10, PSEN1, NR4A1, PCSK9, EPS15L1, PDE6B, SCN2B, KCNIP2, PLD3, GATAD1, TTC32, CRYGS, NCAPD2, BCL11B, PHACTR3, LMO4, IFNAR1, ZNF24, FAM124A, PTPDC1, SMIM29, CTAGE4, SOWAHA, CCNYL3,
DLGAP4, WWC2, HSPB3, ERRFI1, TAMALIN, DDN, AFF4, SLC5A4, ATG2B, UBXN7, SLC4A4, DDX27, COL9A2, KIF5A, NUP58, CABP7, PCMTD1, SPTLC2, ODAD2, BCAS2, GLYR1, AKIRIN2, OCA2, KAZN, P2RX2,
ARHGAP36, MMRN1, NUP98, UACA, GEM, HLA-DRB1, H2AJ, GLDN, ITPKB, TMEM123, CUX2, WDR7, FKBP11, CNDP1, COL12A1, POLK, GRAMD1B, SRSF7, CH25H, MT-ND6, ZMYND8, EDDM3A, FRA10AC1, MAN1A1, CNTNAP1,
ARF4, OR3A1, HOXB7, IQSEC3, KRT19, FOXP1, MIGA1, UBR4, NDUFA5, BEGAIN, NIM1K, ANKRD37, CCN2, CDX2, SPTLC1, SLC25A27, RRN3P2, AUNIP, SST, VGF, SLC22A8, KCNH7, SH3GL2, CYRIA, RPS18,
CTAGE1, KCNK1, NDUFA1, ZNF841, NDUFB3, TFG, ETV3, RPL35A, STAT6, NFIL3, BAG3, PPP2R5E, DZIP1, HMGB2, TCEAL5, BTNL9, NUCKS1, CELF1, CTAGE9, BPNT2, H2BC5, CALD1, HLA-DRB5, AMPH, EXOSC6,
SORBS1, BOK, POU2F2, ZDHHC11, LPCAT2, OR2H1, ARHGAP32, PF4, DNM1, BTG2, CSDE1, MAP3K5, ATP2C2, UBQLN4, NRXN3, KLHDC1, DAZ1, ZNF267, CREM, KIF5C, POU4F1, TAF1B, TLCD5, PRKCA, TTLL7,
CSMD1, DLGAP2, CTNNAL1, HSPA1B, LSM3, FAT1, OPTN, MRPS30, GTF3C6, PLCXD2, EXOSC2, NHS, SEPTIN4, MRPS6, MAP7, PEX1, DNAJC12, BAG2, CNDP2, ZNF704, EGR3, KCNV1, MEDAG, TMEM125, RPS4X,
NUDT2, FOLH1B, CCDC152, DHFR2, TEX13B, RNF150, TMEM158, PSMA5, FBXL5, SMN1, SV2B, SMAD9, SETD5, FSTL4, SDC4, CLSTN2, H2AC4, NPTX2, C8orf44-SGK3, DCP2, RIOX2, CHURC1, ATP2B2, YWHAE, CCNYL2,
DIRAS2, PPCDC, NR4A2, RPS6KA5, RBM22, GET1, TDRKH, RHBDL2, ATP5IF1, KNOP1, ZC3H15, PDS5B, NR4A3, TSR3, PF4V1, EDIL3, PANK2, MIS12, SRP9, ZMIZ2, MCL1, VEGFA, SEZ6, GAD2, ZMYND11,
TMEM232, RBPJ, GM2A, ADAM11, KIF1B, SOX8, EGR4, ETS2, CEP57, MAF, IGFBP5, VTI1A, SGIP1, AR, TRA2A, ACOT11, RPL24, HOMER1, OR1Q1, KLK7, ACP6, SLC16A1, RASGRF2, SIPA1L3, RBM3,
ERICH1, SNTB2, FNIP2, GPR6, USP31, ATF3, TAGLN, IER2, CLTC, RHOQ, CDKN1B, MINDY2, BRINP2, GPATCH4, TOB1, GNG4, KIZ, DAZ3, MAP6D1, CACNB2, MAPK4, MICAL2, ZNF770, SCRG1, CAT,
KIAA1549L, GNB5, PNRC1, MOBP, PFDN2, DERL3, CFAP410, LRP8, NRF1, NCDN, BIN1, RPS11, CBX4, ZDHHC23, FANCL, SH3GL3, CFAP210, DIP2B, EFHD1, KIF6, RAB15, ROBO4, PDE10A, GGCX, ELAVL4,
GPD1L, SULF1, ADAMTS2, TENT5C, TBC1D2B, SEMA6A, SLC22A23, B4GALNT4, DNAJB4, LMOD1, MIA2, TMEM230, TCERG1L, SPRY1, SMG7, TRIP10, ARHGAP20, DUSP1, FYB2, MARK2, CMYA5, COLGALT2, ATM, LRRC46, SSTR2,
ZEB2, LRP12, RNF187, AP5M1, UAP1, GIMAP4, SPRED1, CCDC91, NDC1, PDE4A, IL1RAPL1, SYNCRIP, RPS3, CHKA, GLYAT, AKIRIN1, KNDC1, SIK1, MYL1, POGLUT1, HIP1, STEAP1, SKI, ELP5, IFT74,
IGF2BP2, FKRP, BICDL1, FNDC9, GCA, DYNC1LI2, TSTD1, IGF1, CTAGE8, RPS6, FOXO4, CITED2, CYP4B1, UBE2C, CETN3, SPRED2, HEYL, SYNGR1, AAK1, HSPB1, FAM114A1, MMD2, CREB5, BAZ2B, USP2,
CPNE6, TNIK, STEAP1B, AQP1, PRG2, NRCAM, EPB41, BCL2L13, DRD3, ENHO, NPTXR, ACTA2, NCALD, BZW1, PDCD4, PAF1, KCNIP3, MYO9B, TMEM145, PHF2, RUFY3, SRGN, PTCH1, CADPS, MME,
IFRD1, LEPROT, CLMP, SEC14L2, SLC16A7, GALNT2, LDOC1, CADPS2, CACNA1D, SPOCK2, SFR1, SYT7, SAV1, FBXO9, ETFRF1, ARID1B, PLP1, TCEAL3, RXFP1, ITGA2, ZRSR2P1, ITPRIPL2, ARL5B, PDE1C, SPDL1,
PPBP, BCL6, ENPP4, DDX3Y, NPM1, PRKAG2, FNDC4, ATP1B3, PCDHB4, TJP2, MRO, ADCK2, KCNQ3, AGFG1, ZNF585B, SVIP, COL5A3, SPATA7, PDP1, KLHL32, ZNF395, MIDN, ANGEL1, PKIA, PIGN,
SERPINB9, SERTAD4, SPRY2, LDHC, NUMA1, STXBP3, ZNF274, TMEM120B, ASPRV1, NETO1, FRMD6, SERP1, GALNT9, DGKB, FANCB, CKS2, TMEM171, SIRAL2, BANP, NUDT3, GSTM1, PARP4, UTY, MPP3, CELF2,
TUBB1, GTF2H2C, PRPH2, RPS8, TAGAP, TCP11L2, PCSK1, KCND3, SETBP1, HPCAL1, SGCD, SLC25A16, NSA2, FAXDC2, PLXNA2, ZNF334, NET1, ZNF836, PANX1, PIEZO2, HSD11B1, TF, APOLD1, HNRNPA2B1, NPAS4,
TMEM38A, DDX18, USP54, GPM6A, DAZL, PSMB6, MRPL51, CPLX2, FGF12, R3HDM2, PSAT1, TGFB3, GLS, PRKAB2, SELE, SBK1, ADAM30, PPM1D, SMN2, TEF, AKAP1, RPL8, AJAP1, SRRM4, TMEM160,
SLAMF7, TMEM63A, DDAH2, DHX8, SLC33A1, SNAP25, ITM2B, HTR2C, CSNK1G1, CERS6, GAB2, CCN1, PRIMPOL, RPS23, AKAP13, TMEM50B, FOSB, ZBTB37, SYNJ1, ARRDC4, DYNLRB1, PTPRE, PPP2R2C, CXCL14, MYO1D,
SLC2A14, SPCS3, MFAP3, LAMC1, PSIP1, NIPAL2, UBASH3B, CD24, FOXP2, KLF6, SMIM30, PDK3, DMXL2, SLC6A17, ZRSR2, MAP2K5, ERC1, ZNF366, CDC14B, GSK3B, RPL19, SMAD3, JAG1, TMEM144, EFHB,
CCK, FRAT1, TNIP2, GTF2H2, MT2A, LRRC1, IQGAP1, AFF2, CIRBP, CNBP, AGRN, LONRF2, GRK5, FBXW7, CELSR3, FOLH1, INPP5A, PCED1A, STYX, FNDC3A, ABHD2, PIP4K2A, TOB2, ANGEL2, CLDN1,
APOC1, AURKA, PLEKHB1, HM13, RRN3, KLF4, COL9A3, EPPK1, MMP16, SCG3, PLXNA1, RLBP1, A2M, SECISBP2L, UBE2D3, SERPINH1, FHAD1, CLEC4A, RPL11, AGAP1, RCN1, UBE2E1, FADS2, GAK, SPEF2,
MAPK1IP1L, ST8SIA4, TCFL5, PHF24, GALNT6, LPCAT4, TMEM87A, UPF3A, DUSP6, KLF12, PCBP1, SORBS3, LYPLAL1, NPTN, SEZ6L, HFM1, ETV5, EXOC4, ANP32A, HIPK2, GTF2H2C_2, DDX52, FBXL14, ZNF831, GAR1,
SMOC1, IGFBP3, PIAS1, BEND5, DUSP5, SYF2, PLLP, DAZ4, PLA2G5, RPH3A, TCEANC2, USP4, AGTPBP1, STK40, MID1IP1, GPR183, CTAGE15, PHLDB2, PDE4D, SPESP1, GABBR1, DCUN1D5, SFTPC, EGR2, PSEN2,
FOSL2, PRRG1, P2RX7, WDR1, MT1X, NECTIN1, SPEN, GALNT10, RPL5, PPP1R3C, RASA3, CD84, TOGARAM2, GNAI1, NAPEPLD, MBOAT7, OPCML, NEUROD6, GPX3, CHML, SMIM7, EMSY, OPRM1, APH1B, KCNB2,
RIPOR1, CDHR1, PFKFB3, SYT4, TMEM178B, OSBPL3, GRIK2, ENO1, SEL1L3, ZNF184, WDR6, GP5, DAZ2, EFHD2, CD9, RIBC2, STMN4, CRYAB, ZFC3H1, MCAM, AHI1, MOG, TTLL5, DUSP2, KIF13B,
IL12A, PAX7, DUSP4, APC, RFX3, ZFP36, PHKB, S100B, EMC2, RPL32, AKAP14, JAK1, AIF1L, ASAP1, CTH, ZDHHC11B, ZFAND2A, ETAA1, ZBTB4, DDIT4L, HSD17B3, SGK3, PAMR1, CAPSL, ELAVL2,
ZC3H7B, GAB4, SLC2A1, RGS4, DNAJB5, NCOA5, ARG2, NR3C1, ST18, NLN, ANKRD55, PM20D2, GUF1, HMGCS1, NADK2, MAP3K12, EME2, TRIB2, RHOJ, RPL34, KMT2E, ARL4D, H2AC8, CST5, AOPEP,
GSTM5, DNAJC27, ELFN2, NDUFAF4, USP9X, SYNPO2, RND3, SCARA3, SLC38A1, NR1D2, GABRA1, SLC44A1, ABLIM2, ANKRD13A, SLC35D2, AGO3, SYCE3, PTPN2, DNAJB1, RAD9B, CAMK1D, CLASP1, SLC5A3, RPS25, PDZD9,
BDNF, EMC1, FBXO33, FEZF2, RGS2, RELN, TSPAN3, CSRNP1, STK39, NEK7, ACP3
